Organism: Homo sapiens
Source: Harmonizome dataset WikiPathways Pathways 2014
Set type: pathway

Genes (28):
- CDC42 (cell division cycle 42)
- CDK6 (cyclin dependent kinase 6)
- E2F3 (E2F transcription factor 3)
- MIR101-1 (microRNA 101-1)
- MIR101-2 (microRNA 101-2)
- MIR125A (microRNA 125a)
- MIR148A (microRNA 148a)
- MIR148B (microRNA 148b)
- MIR29A (microRNA 29a)
- MIR29B1 (microRNA 29b-1)
- MIR29B2 (microRNA 29b-2)
- MIR29C (microRNA 29c)
- MIR34A (microRNA 34a)
- MIR34B (microRNA 34b)
- MIR34C (microRNA 34c)
- MIRLET7A1 (microRNA let-7a-1)
- MIRLET7A2 (microRNA let-7a-2)
- MIRLET7A3 (microRNA let-7a-3)
- MIRLET7B (microRNA let-7b)
- MIRLET7C (microRNA let-7c)
- MIRLET7D (microRNA let-7d)
- MIRLET7E (microRNA let-7e)
- MIRLET7F1 (microRNA let-7f-1)
- MIRLET7F2 (microRNA let-7f-2)
- MIRLET7G (microRNA let-7g)
- MYC (MYC proto-oncogene, bHLH transcription factor)
- PIK3R1 (phosphoinositide-3-kinase regulatory subunit 1)
- TP53 (tumor protein p53)

Gene list: Metastatic brain tumor(Homo sapiens)
Link: http://www.wikipathways.org/instance/WP2249_r84646
